Primary somatosensory area, lower limb
Mus musculus (genes given as human orthologs), Harmonizome dataset Allen Brain Atlas Adult Mouse Brain Tissue Gene Expression Profiles

Set type: tissue
Association: gene-tissue associations by differential expression of gene across tissues
Measurement: gene expression by in situ hybridization

High expression (557):
SNORC, ABRACL, VPS50, NUDT3, AMDHD1, TPGS2, TCF21, CCDC18, DUSP3, ABCB7, QTMAN, C11orf68, PRICKLE1, RPAP3, SPATA31F1, H1-6, IFT70B, DIAPH3, RAB17, POLI, E2F8, RAD51C, ORMDL2, IL17RA, MDH1,
PTF1A, DNASE1L2, LOC101928761, APBA2, SHANK2, MTX1, CYFIP2, PAK5, EID2, GEMIN6, LMTK2, TNFRSF18, TSGA10IP, PPME1, INTS15, ZNF569, CREBBP, MELK, NEK6, PCDHB4, TBC1D30, RANBP3, R3HDM2, CDKN2AIP, TRIM54,
STAM, KRT77, ATP2A2, CD207, SNAP25, PROCR, ZNF260, WHR1, BRF2, APBB1, NUP35, POLR2G, ANGEL1, ARHGAP30, PPP1R37, CHRM3, KATNAL1, ZNF143, PDGFC, NOPCHAP1, HGF, EXOC3L4, SPTAN1, TICAM2, MRPL53,
ZFAND1, TNFSF18, HOXA6, DYNC2I1, UGT2B7, OBP2B, OPCML, HAAO, SMTNL1, SDHAF3, ZGPAT, ARL6IP5, VGLL3, ARL16, MRPL48, OR4C45, TRUB2, RAB7A, LCLAT1, GAPVD1, POP1, EFNA5, TEP1, TMPRSS11E, RAPGEF1,
FPGT, PCDHGB3, CTU1, OMD, SPRYD7, TMEM42, SORL1, CHMP7, SLC10A1, KCNB1, ARPP19, FHOD3, TTBK1, JDP2, TG, CCL21, CDH12, SEC13, EIF4EBP1, PGBDF, RAB6A, UXS1, ATP6V0C, ELP6, ACYP1,
RGMB, DPH1, BBLN, GAPDH, TIMMDC1, GPR146, ATXN3, MLLT3, FMR1, INPP5D, UNC50, CAPRIN2, ADAT1, IGFBP6, ADAM15, DMAC1, GPA33, STARD8, MYL2, C1orf56, SCFD2, LIN7B, CDH19, NOC4L, GBP3,
ATG9A, TGM4, ATXN2, MBOAT2, CGGBP1, FXYD4, GRK6, TCF20, PSMB10, ZNF471, DARS2, CACNG2, STAP1, KCNH3, TTC13, ZFP90, DMTN, ABCD2, TESMIN, TRIM47, ARFGEF1, TGFBR3, DTX4, MEI4, MRPL38,
GABRA1, PDXP, ACTBL2, UNC45A, RDM1, WNT10A, TMEM14A, PLEKHA4, ADRB1, DHRS7C, SELENOW, OLFM2, AIFM1, FHIP2B, DNAJB5, RAB39B, AGXT, HORMAD2, DHX38, PPM1L, PCSK2, NOL4, ACRV1, TMEM45A, DHH,
IKZF5, CAMK1G, GNRHR, PTER, OPN1SW, RAD54L2, DCAF5, ARNT2, VPS13C, ZNF567, PGS1, OR10J5, COQ9, NRL, CDC27, CYRIB, PSMB3, GIPC1, HOXC12, CHAF1B, C17orf67, TPPP, ANKRD53, PACSIN1, ZSCAN5B,
UQCC4, USP30, SRPK2, KIZ, PPP4R2, TAPT1, BMF, KLC1, IL40, FOXG1, HACD2, ZYG11A, WASHC5, UBE2G1, SEPHS2, ANKRD42, MTFR1L, ITPA, TTLL11, CDK17, SYT1, ITGAV, FAM20A, STAMBP, FLOT1,
PRKCB, STEEP1, PLXNA2, RNF8, SLC39A10, SNX15, PIR, HMGCR, TADA1, GABRG2, VIP, UBE2B, ZNF416, OOSP2, GADD45A, ATP6V1G2, AFAP1L1, RAI1, CADM2, KNTC1, PAFAH1B1, WEE1, PCDHA6, MAGEB5, RASEF,
PPP3CA, ADAM33, BCL2L14, TMEM196, NLGN1, SYTL2, SFMBT2, COMMD2, ATP1A1, RB1, DCTN6, ZNF281, GLT8D2, PGAP6, EGLN1, CATSPERZ, RAD51D, SPRED1, UBAP1, DACT2, FSCN1, RANBP9, ARHGAP20, HPS6, C1orf210,
NCAPG, ASGR2, ZNF597, DCLRE1A, KRT80, CAMTA2, CTNNA2, NCKAP1L, DNAJC28, KCNQ5, SPRY2, TENT4A, DPP3, TPR, ATP6V1D, EEF2KMT, ARIH2, MYH3, DKKL1, WDR5, ARCN1, DGKI, ZSWIM4, NCEH1, ZNF668,
EGF, TMEM215, PRPS1L1, ABHD17A, IRF2, ETV2, GNL1, NUFIP2, CCDC166, TBC1D22B, ARFGAP2, VGF, MYL4, TUBGCP6, MMP20, SETD2, LRRC4C, KCNK15, RAB1A, FGFR1OP2, NARS2, TRIM65, IFITM5, SAP30BP, TECPR2,
BRINP1, POLDIP2, MLIP, FAM228A, OR9Q1, CYP4A11, TNPO2, SLC26A9, CALHM2, PLPP2, ZNF180, TBP, SV2B, DCBLD2, GOPC, PPP1R21, STARD3, TAGAP, ZSCAN30, LIMCH1, CEP57L1, GLMN, VPS45, C1R, STAC2,
PTPN20, ITIH4, LDHA, ABHD14A, RPL27, SPATS2L, NLN, FCSK, NGRN, EIF3C, RFLNB, SYPL2, UBTD2, EIF2B1, RAB11FIP2, FKBP7, SMIM7, DNAJC14, RNF126, CXCR3, SPPL2C, RHPN2, GTSF1L, KBTBD12, LARGE1,
H3C15, ACVR1B, ZBTB45, IGFBP4, PGM2L1, TMEM88, UBL4A, ARL5C, EGR1, CHCT1, PIK3R1, TMEM82, BANP, ATF7IP2, DR1, RSF1, THNSL1, HECW2, PGAM5, DPP8, NRN1L, FOXC1, TUFT1, LOC100129520, PURB,
LRG1, LINGO1, C14orf93, LY6E, AICDA, PREX1, ARHGEF25, PPIE, RAPH1, UTP25, KRAS, TSPAN5, EGLN3, NANOS1, KLF10, TNFRSF8, ARL13A, TNFAIP6, RGS4, IRF2BPL, PLA2G2E, FAM131B, EPHX4, FAM8A1, MSRB1,
ZPBP, SETD3, RGS13, TSGA10, TPGS1, HDDC2, TPI1, WDR82, EPOR, ZDHHC8, USP51, MMP17, BCLAF1, AP4S1, SACK1A, PIGW, C7orf25, CYB5R4, DPEP3, POMGNT1, TMED9, SLC17A5, PDZRN3, BTBD8, RASSF3,
GIT1, VPS26C, SELENOK, STAT4, NDRG3, TTC23, NRN1, WDR83, DNAJC5B, FBXL14, PCID2, SMARCE1, NUDT17, MAD2L2, TMEM167B, FGF9, KIF3B, EIF4A1, KIAA0319, SCLY, DCAF17, TMEM132D, CLEC18B, ACER3, SLC50A1,
ACP3, GNB1, AOPEP, NT5C, TUSC1, ATP13A1, RAD52, UNC13A, LPAR2, LRRN4, BTBD10, TTPA, EVC, DERL2, KPNA3, HPGDS, MIB1, CHMP4C, PGK2, GPR87, KRT79, FBXW9, SLC16A13, SDHC, ERCC6L2,
ROBO3, CHRNG, MAPK11, RBM5, ID2, ZNF14, MAN1A2, GPR34, ACVR1C, SH3BGRL3, KLRG2, CLPS, BPIFA2, NOP2, MYO18A, KLF9, CWC27, GPAM, METTL6, FCAMR, KDM2A, WDR48, IL18, CAMK2A, YTHDF1,
PADI3, LIPG, HAUS3, ZC4H2, PTK2, NCAPH, MRPL24

Low expression (702):
NDUFAF2 LY6G5B TAS2R7 CASQ1 GAL ZNF667 ERMAP PLCD1 KLRB1 RFTN1 VSTM4 XRCC3 STEAP4 SPEM2 GLB1L3 COL6A6 ADAM28 SMOC1 BPIFA1 RINL MCM6 DNASE1 PRLHR CLVS2 NPBWR1
PELO PIGP OVCH2 SPO11 LGALS9B SHH PLCB3 ART5 MS4A3 CNN3 PCDHB1 RORC FOLR2 SCARB1 BPI BTBD16 PRMT6 ALKBH8 ZNF395 GPR62 HOPX LOC730159 PCSK6 GALR1 RASSF2
AP5B1 RPS12 ZNF618 VAMP3 ZSWIM2 PTH COL4A5 NOC3L CFAP206 CNOT6 ZDHHC3 PLAC8 ZNF518A CACFD1 GUCY2D SH2D1B ATF3 ZNF420 MAP3K21 AKR1D1 EHD4 CALB2 ZC3H8 GADD45G PBX1
MCM2 ATP6V0A4 HDAC10 LTBP1 IZUMO1 SEMA3D TNFSF13B CTNNA3 RLIG1 QKI KRT25 TCF7L2 AP3S2 STK4 EDEM1 LRRC63 ADAMTS1 GDF2 GMPS PPP1R13B TRPM3 AQP4 CDS2 SPMIP9 C19orf38
MESP1 GORASP2 VPS35L KCNE4 EMC9 TEK MATN3 SLC17A6 DNAH7 IQCK CAMSAP1 SHC1 CBLIF ADAMTS5 FBXL13 STAT3 SHCBP1L VWA1 SHQ1 IL17RB PAX9 WTIP OLFML1 CBLN3 COL9A3
BEX3 CGNL1 SLC31A1 TMEM171 PCGF1 LHX5 MMP9 PSTPIP1 CEP295NL IGF2 BCHE AAAS MAGEB1 VSX2 TMLHE RHOG ICE2 CDH2 LATS1 NCS1 TLN1 TBCD OR11H6 HNF4A ANKUB1
SLA TNK1 NSUN6 JAM2 NR2E3 NELL1 TMEM236 HMGCS2 P2RY6 C16orf96 IL21 EPB41L4A LRRC42 DDX3X MASP2 RPN2 ABCD4 PRPH2 FGF19 LYPD3 FADS1 HTR2C LETMD1 NRROS WDSUB1
SLC6A12 IRF1 ATP11A ACBD7 MID1 SMCO2 OR10A2 ALOX15 MORC4 CA14 SELENOP NACA TMEM63A AK4 CAPS2 HBEGF ERCC4 CCT6B LRRC72 PELI2 GJA1 CNPY1 UMOD STOM GNAT1
FLNA ISOC1 MPDU1 DSP HPSE2 CEP120 IDH2 XPC CLEC16A IL6 LMO1 METTL18 GPC4 SON HEBP2 STPG4 OR4K1 ZBTB20 PDZK1 LIG3 TMEM150C SPOCK2 LOC728637 ETS1 CHID1
AMPD3 C1orf53 SLC6A9 YTHDF2 COL5A2 TNN A4GNT LYPD4 PLPP5 MYRF PIGF GNPDA2 ATP2B3 ACSM2A EXOSC1 METTL21C GPR37 SPRY1 EFHD1 SSPOP RFK CEP128 CBLC NDUFAF8 OR4C3
IKZF1 FRMD4B CCDC6 CAPZA1 GALNT1 CCDC83 C4orf36 PSMB11 ZNG1A HEATR5B ADI1 RPL17 MLC1 FMN1 MAPK3 SLC22A24 MAGED1 TAS1R2 PLCB2 LRRN4CL EFEMP1 PHACTR2 RALGDS BPIFB4 OSR2
CLEC1A RADIL TULP4 DGKA GPR108 CXCL10 P2RY13 BICC1 PLEKHF2 CD74 ZNF208 BMP2K NLRP5 CHST2 DNAJC9 C12orf42 COPB2 TMCO4 USP50 CIB4 C6orf136 BGN GAREM2 MKRN2OS LIM2
HSPA14 RPS27A GTF3C1 RCSD1 NKG7 ITGA2B WDR86 GPN3 FOXA1 RET BHMT2 CD81 TSHB COQ4 WDR18 DNAJC5G HOMER3 C19orf81 CACHD1 KLHL34 TIMP3 CASKIN2 CRYBG2 OAZ2 MALL
HIGD1A SGCG CDKAL1 SLC13A3 DYTN BCL2L1 SEC31B GKAP1 GRIN2D DCN PAM16 GC HLA-DQA1 ADAMTS12 TSC22D4 SLC6A11 PTRH2 TCEA3 ATIC RTL4 LAMB2 CXCR4 ZNF474 GFRA1 VIT
PRKAR1A ELAVL3 CD209 DNALI1 FGFR1 CHERP MYLK SLBP DSC2 PLA2G12A NDE1 SNX20 ELMO3 SIT1 TRAF5 PEG10 PPIL1 EHHADH LAP3 APLP1 PLSCR4 LIMK2 PDE1C EIF2B4 CAV1
ING5 ANXA2 MBP AGA GPHN NFYC SLC16A9 CHRNB1 BRCA1 NPHS2 C1QL2 KIF5B RPL30 PRDX6 LOC101929327 GRXCR2 TAF6 MDK TMC1 UCP3 TAF13 DDC MAOB FOXF1 WSCD1
DBI APOE CCDC81 MYC DLX2 CEP112 TPPP3 USP53 POFUT2 NDRG1 ZFHX3 TMPO CCT4 ZNF502 SEMA6A CDH3 DNAJC17 GPR171 NTS OCEL1 VANGL2 CDK5RAP1 IRF6 PRSS45P CXCL12
PLXDC2 CCDC106 SLC34A1 PLA1A CLDN1 FGD6 UBE2L3 IRAK1 FEZF1 NIPSNAP1 SEMA6D SMARCA2 EIF3F TNFSF15 ZNF263 CFDP1 MCM8 ICAM1 SNTB1 TMEM242 HSF5 DAAM2 IKBKB PPP1R27 CMTM5
MLANA ATP1A2 NFIL3 GREM1 SLC6A4 A2M ZC2HC1B LCT TXNIP SEMA3B IFNE SLC18A1 FAM76B STARD5 LRRC52 ALKBH5 RASGRP3 DENND5A TMCC3 NOTCH2 RHBDF2 EML3 CTXN2 ADCY4 SLC9A3
EIF4G2 CNN1 RPL28 RRAGA SIGLEC9 CSN2 INCENP ANKRD29 GSX2 CORO1C PCYT2 IQCF1 TRAP1 FGFR3 ORMDL3 TRPV6 GFI1B ZNF598 ABHD5 BMP5 CST3 CMC2 SMTN ERGIC1 WSB1
MOSPD1 MGP CD63 GFUS BTG1 RBBP8 CSTB PLP1 S100A16 BCAN HDGF PDXK DLX1 TRAF3IP2 TMEM37 GPR45 PLEKHG3 SKAP1 SLC5A3 ADPRH ENOX2 ACCS ABAT CARHSP1 CFAP58
ASPN TTC9C PLEKHG2 FGD5 ZNF219 SLCO3A1 TBC1D4 C10orf62 FAM216B GJC3 ZDHHC4 PACS2 ITSN1 CLEC12A ALKBH6 IL17RC AKT1 DBX1 CLIC6 GTF3C2 INSC CLK1 PBX3 SYPL1 FOXD4
CAPN13 IZUMO1R ZCCHC12 CD177 NECAB2 TMEM9 SPARC ARL2 MDC1 ESR2 PLIN2 ZFX COLEC10 HDAC11 LDLR VIM INPP4B VPS4A ARRDC3 GLUL DAPL1 PCF11 NOTCH4 SLFNL1 SLC22A25
TSPAN33 NFATC2IP MRPS22 UNC13D SALL3 FAM20C SMAD7 ARHGEF28 SLC38A4 TMEM207 NUCB1 YIF1A KIN NHS GPC3 KATNA1 GHR FGF21 ADCY5 XKR8 RAB3IL1 ASCL1 EGFL8 CLU UBN2
OSGIN1 GPR19 CST7 G6PC3 ETAA1 CNTFR SLC16A10 ADAM30 RGS3 HGH1 BBOX1 MTCL3 HS6ST2 HOXA4 ZNF516 PPCS C5 NAPRT SOX10 WDR6 SPRR1A BEST2 PAG1 VAT1L RAMP2
LRMDA CRISP2 SLC4A8 TUBE1 ENKUR LILRB3 SHISAL1 ASPM C22orf23 OPRM1 XBP1 QPRT ZNRD2 LRCH1 APEX2 LPAR1 NRSN2 ECE2 ARTN PAPOLA TIMCC LRRC66 CANX SEMA4G POLK
SASH1 TUBA3E CYP2E1 AIF1L PNPLA2 VDAC3 GOLGA5 MYH14 BAIAP3 EBF3 OR51I2 TSPAN4 CLHC1 STK32A KIAA0930 ABCA9 EEIG1 ORAI1 NGB NUBPL AMIGO2 JAML APOOL GLTP LGALS3BP
ANO6 YWHAQ CBLN1 ZNHIT6 ORC5 NIPAL4 LIMD1 PLEKHH1 MARF1 KRT17 MIMS1 GLI3 TAS2R38 BBS2 EXOSC2 PSMD4 APPL2 CA2 NR4A2 MARS1 AURKAIP1 FLYWCH1 TTLL6 VTN MMRN2
NOX1 DAAM1
